# GO0047115 trans 1 2 dihydrobenzene 1 2 diol dehydrogenase activity

Organism: Homo sapiens
Source: miEAA, miRWalk GO mature

microRNAs (3):
hsa-miR-155-5p, hsa-miR-193b-3p, hsa-miR-98-5p
